Organism: Homo sapiens
Source: Enrichr
Each entry lists genes associated with a disease.

Unverricht-Lundborg disease: CTSB, SCARB2, CSTB, KCNC1, CTSL, SNCA, CTSS
Urachal adenocarcinoma: CDX2, TERT, GNAS, NF1, BRAF, KRAS
Venezuelan equine encephalitis: IKBKB, DDX3X, IL32, STAT1, DDX1, STING1, SAT1, RPSA
Vertical talus congenital: HOTAIR, TNNT3, TSHZ1, HOXC13, HOXC12, HOXD10
Vohwinkel syndrome: GJB3, GJB2, GJB4, KDR, LORICRIN
Vulvar Vestibulitis Syndrome: AR, IL1RN, IL1B, MC1R, NLRP3, TNC, ESR1, MBL2
WAGR syndrome: PRRG4, WT1, MPPED2, FOXE1, WT2, BDNF, PAX6, LGR4
Wallenberg syndrome: ADIPOQ, FOXC2, CAPN10, APOE, CIDEA, LPA, GPIHBP1
Warburg micro syndrome: MED25, CRYBB2, TBC1D20, CRYBB3, RAB18, RAB3GAP2, RAB3GAP1
Weaver syndrome: SUZ12, EED, NSD1, CUL1, SETD2, EZH2
Woolly hair syndrome: KANK2, DSP, KRT71, LPAR6, LIPH, KRT74, MAPRE1
X-linked adrenal hypoplasia congenita: PCNA, NR5A1, CDKN1C, SAMD9, GK, MMP1, LY96, NR0B1
X-linked hypohidrotic ectodermal dysplasia: EDA, EDARADD, WNT10A, IKBKG, EDAR
Y chromosome deletions: AR, CDY1, TTTY2, DAZ1, AMELY, AZF1, FKBP6, HSFY1
Zlotogora syndrome: NPHS1, KCNK9, PRCD, ERCC8, GRHL2, NECTIN4, KRT74

Collection: Rare Diseases GeneRIF Gene Lists
